# Eosinophils, Lung

Organism: Mus musculus
Source: singleCellBase
Tissue: Lung

Markers, PMID 32213713 (1):
Prg2

Papers: Host immunology and rational immunotherapy for carbapenem-resistant Klebsiella pneumoniae infection
